autosomal recessive congenital ichthyosis 13
Caenorhabditis elegans, Alliance of Genome Resources disease annotations

An autosomal recessive congenital ichthyosis that is characterized by abnormal skin scaling over the whole body and that has material basis in  homozygous mutation in the SDR9C7 gene on chromosome 12q13.3.

Identifier: DOID:0080257
Synonyms: ARCI13; SDR9C7-RELATED CONDITION
Parent terms: is a autosomal recessive congenital ichthyosis
Evidence codes: IEA electronic annotation

Associated genes (4):
- dhs-20 (Retinol dehydrogenase 7): implicated via orthology, IEA based on SDR9C7 (Hsa), Sdr9c7 (Mmu)
- drd-5 (dietary restriction down regulated): implicated via orthology, IEA based on SDR9C7 (Hsa), Sdr9c7 (Mmu)
- dhs-2 (17-beta-hydroxysteroid dehydrogenase type 6): implicated via orthology, IEA based on SDR9C7 (Hsa)
- dhs-16 (3beta-hydroxysteroid dehydrogenase dhs-16): implicated via orthology, IEA based on SDR9C7 (Hsa), Sdr9c7 (Mmu)
